# failure of ventral body wall closure

Organism: Mus musculus
Source: Mouse Genome Informatics, Mammalian Phenotype annotations of single-gene genotypes

failure of the lateral body wall folds (a combination of mesoderm and ectoderm arising on each side of the embryo) to progress ventrally and meet in the midline and/or fuse to close the ventral body wall; normally, this closure is aided by growth of the head and tail folds that cause the embryo to curve into the fetal position and is complete except in the region of the connecting stalk (future umbilical cord); if closure fails, ventral body wall defects occur in the thorax, abdomen, and pelvis and involve the heart (ectopia cordis), abdominal viscera (gastroschisis), and/or urogenital organs (bladder or cloacal exstrophy), depending upon the location and size of the abnormality

Genes whose perturbation gives this phenotype (5):
- Myh10 (myosin, heavy polypeptide 10, non-muscle): Myh10<tm3.1Rsad>/Myh10<tm3.1Rsad> PMID:24825879; Myh10<tm2Rsad>/Myh10<tm3.1Rsad> PMID:24825879; Myh10<tm3.1Rsad>/Myh10<+> PMID:24825879
- Calr (calreticulin): Calr<tm1Star>/Calr<tm1Star> PMID:10739657
- Bmp4 (bone morphogenetic protein 4): Bmp4<tm1.1Jlch>/Bmp4<tm2Blh> PMID:16624858
- Aldh1a2 (aldehyde dehydrogenase family 1, subfamily A2): Aldh1a2<tm1Ipc>/Aldh1a2<tm1Ipc> PMID:10192400
- Flrt3 (fibronectin leucine rich transmembrane protein 3): Flrt3<tm1Rob>/Flrt3<tm1Rob> PMID:18448090; Flrt3<tm2Kln>/Flrt3<tm2Kln> PMID:19056886

Identifier: MP:0013283
Synonyms: open ventral body wall
Parent terms: is a abnormal ventral body wall morphology
